Lysine-specific demethylase 7A (KDM7A)
Therapeutic Target Database, literature-reported target

Gene: KDM7A
Synonyms: Lysine-specific demethylase 7; KIAA1718; KDM7; JmjC domain-containing histone demethylation protein 1D; JHDM1D
EC number: EC 1.14.11.-
Function: Histone demethylase required for brain development. Specifically demethylates dimethylated 'Lys-9' and 'Lys-27' (H3K9me2 and H3K27me2, respectively) of histone H3 and monomethylated histone H4 'Lys-20' residue (H4K20Me1), thereby playing a central role in histone code. Specifically binds trimethylated 'Lys-4' of histone H3 (H3K4me3), affecting histone demethylase specificity: in presence of H3K4me3, it has no demethylase activity toward H3K9me2, while it has high activity toward H3K27me2. Demethylates H3K9me2 in absence of H3K4me3. Has activity toward H4K20Me1 only when nucleosome is used as a substrate and when not histone octamer is used as substrate.

Drugs by highest clinical status
Investigative: daminozide (inhibitor)
